Organism: Homo sapiens
Source: miEAA, miRTarBase mature

microRNAs (69):
hsa-miR-106a-5p hsa-miR-106b-5p hsa-miR-1227-3p hsa-miR-125b-5p hsa-miR-1285-3p hsa-miR-1295b-3p hsa-miR-130b-5p hsa-miR-17-5p hsa-miR-192-5p hsa-miR-193b-3p hsa-miR-196a-3p hsa-miR-20a-5p hsa-miR-20b-5p hsa-miR-215-5p hsa-miR-216b-3p hsa-miR-23b-3p hsa-miR-302a-3p hsa-miR-302b-3p hsa-miR-302c-3p hsa-miR-302d-3p hsa-miR-302e hsa-miR-3120-5p hsa-miR-3187-5p hsa-miR-323a-5p hsa-miR-372-3p
hsa-miR-373-3p hsa-miR-4252 hsa-miR-4537 hsa-miR-4710 hsa-miR-4731-5p hsa-miR-4743-3p hsa-miR-4778-5p hsa-miR-4793-3p hsa-miR-4797-5p hsa-miR-507 hsa-miR-508-5p hsa-miR-5089-5p hsa-miR-512-3p hsa-miR-5186 hsa-miR-5189-5p hsa-miR-519d-3p hsa-miR-520a-3p hsa-miR-520b-3p hsa-miR-520c-3p hsa-miR-520d-3p hsa-miR-520e-3p hsa-miR-526b-3p hsa-miR-557 hsa-miR-5586-3p hsa-miR-5589-5p
hsa-miR-612 hsa-miR-619-5p hsa-miR-6506-5p hsa-miR-6512-3p hsa-miR-661 hsa-miR-6720-5p hsa-miR-6807-5p hsa-miR-6849-3p hsa-miR-6860 hsa-miR-6888-3p hsa-miR-759 hsa-miR-766-3p hsa-miR-7703 hsa-miR-7855-5p hsa-miR-8064 hsa-miR-876-3p hsa-miR-9-5p hsa-miR-93-5p hsa-miR-939-3p

microRNA set: EMC1
